Organism: Mus musculus
Source: Mouse Genome Informatics, Mammalian Phenotype annotations of single-gene genotypes

Genes whose perturbation gives this phenotype (2):
- Polb (polymerase (DNA directed), beta): Polb<tm1a(KOMP)Wtsi>/Polb<tm1a(KOMP)Wtsi>
- B9d2 (B9 protein domain 2): B9d2<tm1a(EUCOMM)Wtsi>/B9d2<tm1a(EUCOMM)Wtsi>

Phenotype: thin oculomotor nerve
slender appearance of the third cranial nerve, which normally sends motor fibers to the levator muscles of the eyelid and to the superior rectus, inferior rectus, and inferior oblique muscles of the eye
Identifier: MP:0013827
Synonyms: thin CN-III
Parent terms: is a abnormal oculomotor nerve morphology
